GO term: hydrolase activity, acting on carbon-nitrogen (but not peptide) bonds
Species: Xenopus tropicalis
Database: Gene Ontology annotations
Description: Catalysis of the hydrolysis of any carbon-nitrogen bond, C-N, with the exception of peptide bonds.
Identifier: GO:0016810
Parent terms: is a hydrolase activity
Child terms with annotated genes: hydrolase activity, acting on carbon-nitrogen (but not peptide) bonds, in linear amides (55); hydrolase activity, acting on carbon-nitrogen (but not peptide) bonds, in cyclic amides (16); hydrolase activity, acting on carbon-nitrogen (but not peptide) bonds, in linear amidines (12); hydrolase activity, acting on carbon-nitrogen (but not peptide) bonds, in cyclic amidines (30); deaminase activity (28)
Aspect: molecular function
Evidence codes: IBA biological aspect of ancestor; IEA electronic annotation

Genes annotated directly (2):
- naaa (N-acylethanolamine acid amidase): enables, IEA; IBA
- naaal (Putative ortholog of asahl protein, 1 of 2): enables, IBA

Genes annotated directly: enables, IEA (12):
gda, dpys, amdhd1, amdhd2, dpysl4, dpysl5, crmp1, dpysl2, dpysl3, XB5950266, asah1, cad

Further genes annotated to more specific terms (103):
acer1, acer2, acer3, acy1, acy1.3, acy3, ada, ada.2, ada2, adad1, adad2, adar, adarb1, adarb2, adat1, adat2, afmid, aga, agmat, agmat.2, aicda, allc, ampd1, ampd2, ampd3,
apobec2, arg1, arg2, asah2, aspa, aspg, asrgl1, atic, btd, cda, cdadc1, dclre1a, dclre1b, dctd, ddah1, ddah2, dpep1, faah, faah.2, faah.3, gch1, gch1l, gls, gls2, gnpda1,
gnpda2, hdac1, hdac10, hdac11, hdac2, hdac3, hdac4, hdac5, hdac6, hdac7, hdac8, hdac9, hint3, LOC100486129, LOC100494440, LOC100498023, LOC100498039, LOC101734304, LOC101735201, LOC105946182, LOC116408872, LOC116412329, LOC116412400, mapda, mblac2,
mthfd1, mthfd2, mthfd2l, nadsyn1, ngly1, nit1, nit2, ntan1, ntaq1, oplah, padi1, padi2, park7, pdf, pglyrp1, pglyrp1l, pglyrp2, pigl, pm20d1, rida, sco2, sirt5, tgm2, upb1, urah,
vnn1, vnn2, zbp1
